# Perlman syndrome

Organism: Rattus norvegicus
Source: Rat Genome Database disease ontology annotations
Evidence codes: ISO sequence orthology; ISS sequence or structural similarity

A syndrome characterized by polyhydramnios with neonatal macrosomia, nephromegaly, distinctive facial appearance, renal dysplasia, nephroblastomatosis, and predisposition to Wilms tumor. It shows similarities to Beckwith-Wiedemann syndrome.

Genes annotated directly (5):
- Ctr9 (CTR9 component of Paf1/RNA polymerase II complex): ISO from ClinVar PMID:17576681
- Dis3 (DIS3 exosome endoribonuclease and 3'-5' exoribonuclease): ISO from ClinVar PMID:25741868
- Dis3l2 (DIS3-like 3'-5' exoribonuclease 2): ISO from OMIM; ISO from ClinVar PMID:16199547; ISO from CTD PMID:22306653; 1 more
- Nynrin (NYN domain and retroviral integrase containing): ISO from ClinVar PMID:28492532
- Trim28 (tripartite motif-containing 28): ISO from ClinVar PMID:28492532

Identifier: DOID:0060476
Synonyms: DIS3L2-RELATED CONDITION; nephroblastomatosis, fetal ascites, macrosomia and Wilms tumor; nephroblastomatosis - fetal ascites - macrosomia - Wilms tumor; PRLMNS; renal hamartomas, nephroblastomatosis, and fetal gigantism
Parent terms: is a nephroblastoma; is a syndrome; is a Fetal Macrosomia
